Trinickia caryophylli: curated Gene Ontology annotations
Source: UniProt-GOA
Evidence codes: IPI physical interaction

identical protein binding (molecular function, GO:0042802)
- pehA (Multifunctional alkaline phosphatase superfamily protein PehA): enables, IPI with UniProtKB:Q45087 PMID:20133613
